NCI-H889
Homo sapiens, Harmonizome dataset Klijn et al., Nat. Biotechnol., 2015 Cell Line Gene CNV Profiles

Human small cell lung cancer cell line, established from a 69 years old caucasian female, derived from the lymph node, stage E carcinoma. (BRENDA Tissue and Enzyme Source Ontology, BTO_0005667)

Set type: cell line
Association: gene-cell line associations by copy number variation of gene across cell lines
Measurement: copy number variation by microarray

High copy number (1642):
PPAT, TMEM33, ARL9, AASDH, LINC00971, SLC30A9, DCAF4L1, PAICS, GJA9, MYCBP, RHBDL2, GJA9-MYCBP, RRAGC, SRP72, SPMAP2L, LINC00907, EXOC1, LINGO2, PLIN2, TMX3, RNU6-39P, CCDC102B, WBP11P1, TRAPPC8, ACO1,
PIK3C3, RIGI, DIO2, NDUFB6, TOPORS, TZMP1, NOL4, DSEL, ZCCHC7, UGDH, UBE2K, UGDH-AS1, PDS5A, SMIM14, DIO2-AS1, HOPX, IGFBP7, NOA1, POLR2B, REST, SPINK2, CEP128, SNORA79, CRACD, LOC344967,
LOC643542, TPGS2, AKIRIN1, NDUFS5, MIR3975, SPATA18, SGCB, DCUN1D4, LRRC66, TMEM156, RRAGA, SCFD2, MIR876, HEYL, LOC100506422, CEP135, LOC644145, PDCL2, NMU, SCARNA8, HAUS6, RIT2, ASXL3, RNF138, RNF125,
CDH19, SLC25A52, MIR302F, CCDC178, TMEM165, NT5C1A, LOC100506486, CLOCK, ATP8A1, RTTN, KC6, EBLN3P, DOK6, SOCS6, SDCBPP2, MTAP, MIR1255B1, KLHL14, CDH7, SUGT1P1, ANKRD18B, KIAA1328, DCC, SMAD4, LINC01630,
MEX3C, MIR320C2, OSBPL1A, HRH4, BAGE4, BAGE5, BAGE2, BAGE3, ELAC1, ME2, ACAA2, SCARNA17, CABYR, TTC39C, ZNF397, ZNF396, ZSCAN30, MAPRE2, ZNF24, ZNF271P, INO80C, GALNT1, BAGE, GAREM1, SERPINB2,
SERPINB10, HMSD, SERPINB8, LINC00305, KLHL5, CDH2, LINC01618, RASL11B, ERVMER34-1, MIR4449, SNORA26, DANCR, DTNA, USP46, CD226, USP46-DT, TRIT1, MALT1, HPCAL4, MIR873, OXCT2, BMP8B, PPIE, FIP1L1, MIR4744,
DYM, DSG1, DSG4, SYT4, IFNB1, LAMA3, HACD4, IFNW1, IFNA21, IFNA17, IFNA14, IFNA6, SRD5A3-AS1, KLHL9, IFNA22P, IFNA2, IFNA7, IFNA5, IFNA4, IFNA13, IFNA10, IFNA16, IFNA8, TTC28, TSHR,
SLC39A6, DSG3, DTHD1, ZNF521, VLDLR-AS1, SMAD2, PSMA8, SS18, KCTD1, SH2B3, LOC100506787, AQP4-AS1, TAF4B, PCAT18, ATP5F1A, HAUS1, ARK2N, CHST9, RBM22P1, PSTPIP2, ELP2, LOC100505474, DSC3, ONECUT2, TCF4,
IMPACT, LINC01239, MBD2, FECH, NARS1, WDR7, TXNL1, LINC01415, AQP4, RAB27B, CCDC68, DYNAP, MIR4529, DSC2, DSC1, PHETA1, LOC284294, LOC400654, C9orf72, PIP5K1C, GSX2, MIR924HG, KDR, RPL21P44, LNX1,
LNX1-AS2, LNX1-AS1, CHIC2, MIR491, MIR4474, GTF2A1, MIR5583-2, MIR5583-1, FOCAD, MIR924, ATP8B1, EPG5, SRD5A3, LOC100505549, LINC01242, NCLN, ANXA2P2, MLLT1, DGKA, ATXN2, SERPINB7, PMEL, CDK2, PTPRD, RAB5B,
ST8SIA3, DNAJC22, MIR637, DAPK3, ATCAY, NMRK2, EEF2, SNORD37, MIR640, GATAD2A, SNAPC3, MATK, PSIP1, RPRD1A, USE1, NR2F6, OCEL1, IKZF4, RPS26, SLC34A2, PEBP4, OACYLP, MAP2K2, MRPL34, MYCL,
ASIC1, PA2G4, SNORA37, POLI, C18orf54, STARD6, DDA1, GTPBP3, ANO8, SUOX, SMARCD1, PLVAP, ZFR2, ERBB3, GIPC3, TBXA2R, FZR1, MFSD12, XKR3, CACTIN-AS1, TEKTIP1, ABHD8, HMG20B, CACTIN, BIN3,
ANKLE1, BABAM1, BIN3-IT1, RLF, USHBP1, GPD1, PDGFRA, ZNF684, CCAR2, CCBE1, PMAIP1, RNU6-14P, BEND4, LOC100506331, DOHH, EGR3, PHOX2B, MC4R, MYG1, RFX2, TRAM1, LOC286190, PFDN5, TPTE, KRT8,
TUBA1C, C8orf58, MISP, LOC392232, ESPL1, MSC, CCDC171, PDLIM2, PYM1, TJP3, BST2, UGT2B28, MVB12A, MLLT3, ITGB7, ZC3H10, RPL41, CFD, ELANE, SUGP1, LOC100128568, PRTN3, ESYT1, ZNF740, R3HCC1,
GLIS3-AS1, CSAD, PRPH, LOC401442, MYO9B, AQP5, SOAT2, SLC61A1, CNTLN, IGFBP6, RARG, TROAP, C1QL4, CREB3L3, SIRT6, SPRYD3, UGT2B11, ACSBG2, SORBS3, MAU2, PTBP1, MIR4745, AZU1, MIR3187, PLPPR3,
MIR5011, SMIM24, GFRA2, PITPNB, SMIM20, RACGAP1, TSSK6, AQP6, BRAP, MLEC, ACAD10, ALDH2, CDH20, LOC100130938, TMEM132D, LMAN1, IGHV1OR15-9, NDUFA13, NABP2, SLC39A5, RNF41, ANKRD52, TLE2, UNC119B, LACTB2,
SMARCC2, MYL6, XKR9, SEL1L3, PALM, MIR4700, SAXO1, MYL6B, ZBTB7A, PIAS4, CCDC92, GIT2, TCHP, TTC28-AS1, ACADS, MIR3199-1, MIR3199-2, LOC100508329, C12orf76, ANKRD13A, SLC25A23, TMEM198B, MMP19, TUBB4A, CRB3,
TRPA1, DENND1C, SCARA5, MIR3940, KHSRP, SLC25A41, GTF2F1, LOC390877, ZNF532, DNAJC14, SARNP, ORMDL2, LOC389705, LOC100130856, PSPN, RAN, ALKBH7, RAD9B, TCTN1, PPTC7, ACER1, CLPP, CELF5, PUS1, RAX2,
STAT6, NAB2, AQP2, SEC11C, GRP, SPMAP2, SHISA3, IL23A, LOC100132891, APOF, VPS29, FAM90A20, RHOBTB2, RANBP3, FAIM2, TNS2, POLR3D, SLC24A2, LOC286114, LOC283332, LOC100128554, STAT2, MYL2, KRT18, PIGN,
RELCH, TNFSF9, MAPKAPK5-AS1, COX14, AAAS, CS, TM6SF2, BCDIN3D-AS1, BCDIN3D, SP7, LZTS1, C3, CCDC63, TUBA1B, SKA1, MIR320A, GDF11, PAN2, PTK2B, GOLGA3, CHFR, CNPY2, DNAH10, GLTP, TMIGD2,
FSD1, STAP2, HSFY1P1, KDM4B, IFT81, TUBA1A, EP400P1, MPND, SHD, LOC283335, LINC00965, FAM90A3, FAM90A15, FAM90A5, FAM90A13, PPP1CC, VLDLR, PIWIL1, HVCN1, NIPSNAP1, CHERP, DDX51, GLT1D1, SLC35E1, THOC5,
NOC4L, MRPL54, S1PR4, EP400, MAPKAPK5, NEFH, LHFPL7, CAPS, LRP1, LOC100335030, LOC440896, RNF126, GNA15, CHMP7, ANKRD24, NF2, TMEM221, DOCK5, YJEFN3, CILP2, NPM2, NXNL1, DOK2, ANKRD20A4P, MYO1H,
ZNF664, ZNF664-FAM101A, ZNG1F, FOXD4L6, KRT82, LOXL2, HSCB, PPARGC1A, HPD, VHRT, SH2D3A, TRIP10, GPR108, DEFB109B, USP17L1, USP17L4, FAM66B, ZNF705G, FGF22, POLRMT, ATP2A2, LZTS1-AS1, C18orf32, PTPN11, SYCE2, SCN8A,
LOC100507071, MIR5695, TNFRSF10B, ITGA7, SNORA49, ANAPC7, GPN3, FAM216A, ARPC3, MIR1302-11, WASH5P, LINC01002, OR4F17, FAM138F, TLE6, ZNF554, ZNF555, FZD10-AS1, FZD10, COQ10A, ZNF556, ANKS1B, ZNF77, MIER2, RBM47,
ZCCHC2, SOD3, ASCC2, KRT2, ZNF57, MIR4802, LIMCH1, PLPP2, LOC100507156, N4BP2, LARP4, HECTD4, NUGGC, CCDC149, BLOC1S1, BLOC1S1-RDH5, CD63, RDH5, ZNF140, ZNF84, TLE5, CERS5, ZNF10, NFIC, ANHX,
ZNF268, RFPL1S, RFPL1, ZNF605, ADGRD1, CHEK2, TRAFD1, TBC1D10A, SF3A1, RFLNA, KRT77, APBA3, NAA25, CCDC157, KIAA1656, PRSS57, FSTL3, PSMD9, KRT1, C19orf44, COLGALT1, MPDZ, HCN2, ADAM1A, TMEM116,
MIR3657, ERP29, LINC02393, TUSC1, KLF1, DNASE2, GCDH, NFIB, GNA11, DLGAP2, MPV17L2, TMEM132C, CASTOR1, RAB3A, PDE4C, EIF4B, TBC1D19, XPO7, STX2, CCDC117, LINC00583, HAUS8, SERPINB13, SERPINB3, SERPINB4,
CCKAR, TIMELESS, AK3, LRRC43, SERPINB11, B3GNT4, SERPINB12, SH3GL1, IFI30, MIR4746, CHAF1A, UBXN6, PIK3R2, ANKRD30BP2, RNF215, RDH16, LPAR2, GMIP, PBX4, PHLPP1, UHRF2, SERPINB5, KIT, IL31, TBC1D1,
GDAP1, STIM2, BCL2, DIABLO, CHRNA9, MN1, UQCR10, NIBAN3, PGLS, NCKAP5L, TNFRSF10A, LURAP1L, PGM5P2, MCEMP1, GBA3, TRAPPC5, FCER2, ATG101, LINC00507, CTXN1, MAP2K7, RBPJ, SNAPC2, LRRC8E, TMBIM6,
KRT4, MED26, TNFRSF10A-DT, TIMM44, SMIM7, FGF17, ARL2BPP2, KRT76, KRT3, USP17L3, USP17L8, FAM90A12, FAM66E, MIR548I3, LOC100128276, CAMKK2, NR4A1, HDGFL2, TAMALIN, ACVR1B, MCPH1, FIGNL2, DPYSL2, ZNF705B, RPL6,
TNFSF14, EIF2AK3, LOC100130301, FAM90A10, FAM90A14, FAM90A9, DEFB4B, DEFB4A, DEFB107B, DEFB107A, SPAG11B, SPAG11A, DEFB105A, DEFB105B, FAM90A8, FAM90A18, DEFB106A, DEFB106B, DEFB103B, DEFB103A, DEFB104B, DEFB104A, FAM90A7, PRR23D2, PRR23D1,
FAM90A19, DNAH6, PLIN4, SPATS2, RND1, MIR4701, ADCY6, CACNB3, PIWIL2, KCTD9, RNFT2, FMNL3, PRPF40B, MAST3, KRT75, LOC100506125, DDX23, MIR1228, FBXW8, LOC100506551, CDCA2, HRK, FAM86B3P, UBE3B, BCL7A,
TESC, KRT84, WNT1, SPMIP11, FARSA, MAST1, KCTD10, HAPLN4, CLEC4M, KMT2D, DDN, UNC13A, SLC39A14, HOMER3, DDX49, RHEBL1, TYRP1, DHH, LMBR1L, SLC15A4, MTMR3, LOC100190940, KRT78, KRT79, GNRH1,
EBI3, LIMA1, ULK1, JAK2, KREMEN1, KRT6A, APBB2, CALR, RAD23A, OSM, LIF, TNFRSF10D, UCHL1, ZMAT5, MLXIP, LOC100506691, ENTPD4, NKX2-6, TMT1B, XAB2, PCP2, PET100, STXBP2, MMAB, MVK,
LOC729966, RETN, FAM74A1, SPATA31A1, IQCN, MIR4287, ANGPT2, EPS15L1, TAF1L, MIR3188, JUND, RASAL1, CD8A, RMND5A, MMP17, PRKAB1, MIR5681A, MIR5681B, RTBDN, LOC286083, UHRF1, KDSR, MYO18B, FAM186A, AP1B1,
NEFL, LOC100128840, LOC90784, DHX15, MIR573, TRPV4, C8orf74, MIR4497, IL7, NSUN7, LINC01257, MIR4779, SNORD94, IMMT, ACVRL1, PTCD3, MRPL35, FAM186B, POLR1A, CSGALNACT1, MIR4419B, SAFB2, RPL18A, SNORA68, SLC5A5,
DIP2B, CAMSAP3, CRISPLD1, MTFP1, NOS1, XKR6, GALNT9, HORMAD2, SEC14L2, ZNF26, RHOH, ZC2HC1A, SPRING1, PKIA, LOC728739, CD8B, ELAVL2, ANAPC5, YJU2, OLFM2, LINC01235, MIR3612, IL27RA, MIR3674, NEFM,
MIR4286, ADGRA3, FOXI3, SPMIP9, MIR3653, SNORD125, MIR1293, CLN8, SIN3B, ARHGEF10, RNF34, CMKLR1, PLEKHG7, LOC100128531, FUNDC2P2, SUCLG1, KITLG, KIAA1671, KCNN1, XBP1, TRIM35, SLC25A37, STMN4, LOC100505912, TBX5-AS1,
NKX3-1, DCAF15, CABP7, MIR596, TNFRSF10C, ELAVL1, ABTB3, OAS2, ATP13A1, FAM222A, FAM222A-AS1, CD70, CLEC4G, TBX5, TAC3, MYO1A, ZBTB39, ACKR5, HBCBP, ARRDC2, VPS4B, RASL10A, GLS2, PPP3CC, COXFA4L2,
SLC18A1, OAS3, LGI2, LOC100287944, GRXCR1, OAS1, RNASEH2A, PRDX2, CD209, SLC27A1, ATP6V0A2, CHST11, ZNG1C, FOXD4L3, SPRYD4, NWD1, TCTN2, LOC338797, SFSWAP, TMEM38A, NXPH4, MSRA, LOC254896, SHMT2, LOC286059,
BEST3, PRKACA, ASF1B, ANAPC4, DHPS, VMAC, ATP6V1B2, COMP, FUT5, SGSM1, NDUFA11, LOC1720, RBBP8, TINCR, LOC100507373, SNORD41, TNPO2, LOC648044, FBXW9, F2RL3, ZNRF3, CPAMD8, ELP3, DPP9, KLHL26,
DPP9-AS1, RFX4, TRIR, RPH3A, BAZ2A, ZNRF3-AS1, TRABD2A, MIP, CFAP251, TMPO, ARF3, CALCOCO1, SEC14L3, WNT10B, CLIP1, VPS33A, MYDGF, TMEM233, TIPE1, PRKAG1, EWSR1, RHBDD3, FKBP11, CLEC4GP1, DRC2,
SDC4P, RFX1, KDM2B, SLC4A8, ATP5MC2, ZNG1E, FOXD4L4, FOXD4L5, RLN3, LOC100131395, KRT6B, SEPSECS-DT, BPHL, ZNRF4, LOC100287015, RNF103-CHMP3, MCRS1, CABP1, GAS2L1, CALR3, JAK3, KCNH3, LETMD1, SLC11A2, CSRNP2,
ONECUT3, TMT1A, TAFA2, GADD45GIP1, DAND5, PLIN5, SEPSECS, NFIX, LRG1, KRT6C, LOC100133920, SEMA6B, INTS9, OSBPL8, GRIK1, SLC25A3, VAV1, UPF1, PAWR, ZFP69, EXO5, HIGD1C, SNORA53, LOC100505978, CC2D1A,
LOC100128002, P2RX7, CNTNAP3, SAMD1, TFCP2, C19orf67, LOC646513, CATSPERD, CHMP3, RNF103, STAC3, P2RX4, KDM3A, LOC100132154, WDR83, WDR83OS, SH2D4A, MTMR7, BBS10, PGM2, MAN2B1, CDK2AP1, MTRFR, SRRM4, FOXN4,
SDR9C7, GRK3, KANSL2, SNORA2A, MIR1291, ZDHHC21, NEMP1, SNORA2C, ZCCHC4, DUS3L, SNORA2B, CCNT1, SAFB, MICOS13, HSD11B1L, PNMA2, RPL36, CRTC1, CSMD1, PRR22, EBF2, LONP1, DDX55, ACACB, LOC157273,
LYL1, COX6A1, PALM3, ADAM7, EIF2B1, C22orf31, LOC113230, EYA1, GLIDR, TRMT1, TPST2, DEFA1B, DEFA3, DEFA1, DEFT1P2, DEFT1P, PIN1, KERA, LUM, EPYC, DCN, HNF1A-AS1, LOC100507530, HNF1A, C12orf43,
TRPM4, FGF7P3, HSPB8, RELL1, ZNF658B, SPATA31A5, DEFA10P, ZNF658, TAOK3, TMPO-AS1, MED13L, BTG1, MUC16, FAM74A3, SPATA31A3, MIR598, DYNLL1, NRAV, SRSF9, SNORD59B, SNORD59A, GAS2L3, NR1H4, FLJ22184, LYPLA2P2,
CLDN14, KLF2, LINC00615, CCER1, GATC, TRIAP1, ATP5F1B, LIN7B, C19orf73, DEFA5, CCDC124, LINC01619, MIR5684, JUNB, HOOK2, DTX1, PPFIA3, POC1B, LOC643770, POP5, MIAT, MIR3622A, MIR3622B, RAB8A, MYO1F,
HSH2D, ATF1, LYLDT1, COQ5, LOC100132330, SPPL3, SLC9A7P1, RNF10, MIR4436A, ANKRD36BP2, RPIA, REEP1, PODNL1, LALBA, MAP1S, ANAPC1P1, OR8S1, ANKRD33, CSRP2, FCHO1, FUT3, DEFA4, STC1, MYO5B, FAM87A,
EEA1, SLC14A2, MIR4303, FICD, LOC440117, CACNA1A, MIR4495, SART3, EXTL3, XKR5, PRKCSH, ODAD3, EVI5L, RP1L1, FBXO21, DUSP6, HRC, MIR7-3, MIR7-3HG, GET3, LOC100507657, GTF2H3, CRYBB3, LINC00943, SLC17A8,
LINC00944, IL12RB1, FEM1A, BRME1, UBC, NAT1, AP1M1, FAM32A, CLLU1-AS1, ADAMDEC1, ZDHHC17, ZCCHC8, ADRA1A, RSRC2, PMCH, ADGRL1, FBXL12, SUDS3, FUT6, POLR3B, TCP11L2, PARPBP, NRTN, ATF7, RIPK1,
UBL5, TMED2, PTTG2, KLF3-AS1, NUP37, STAB2, CLLU1, PTGER1, CRLF1, PI4K2B, GALNT6, PNOC, UBA52, REX1BD, KXD1, ST3GAL5, LINC01234, PEBP1, CELA1, CRYBB2, MIR1302-1, GLYCAM1, KLF3, MGAT4C, COPE,
OASL, LOC100507194, BIN2, LSM4, NWD2, TICAM1, ZNF395, KRT7, LPL, NAT2, HPS4, PDGFRL, LACRT, ISYNA1, MIR5591, SSBP4, DCD, SSH1, GARIN6, NEDD4L, MIR619, FAM114A1, TMEM132B, PPP1R1A, RILPL1,
CABIN1, TUBB2A, TLR10, TLR1, TLR6, MIR574, UPB1, ATP2B1-AS1, IGFBPL1, TGOLN2, CORO1C, MIR620, CHAF1B, LOC100507616, MIR3908, TMEM59L, ATP2B1, PAH, DAO, BEST2, USP18, EMID1, METTL25, KSR2, GSTTP2,
GGT3P, LOC727983, LOC642643, SPRED2, LOC100287541, MIR548J, TMEM119, ISCU, KRT19P2, MIR492, PRSS55, CLIP1-AS1, CCDC59, CEP68, NR2C1, TFIP11, LOC100507599, SMYD1, FGD6, FABP1, SLC6A16, USP30-AS1, USP30, TIAM1, TUBA8,
ASPHD2, CIT, POC1B-GALNT4, GALNT4, TMCO2, ZMPSTE24, ALDH1B1, SRRD, CCDC25, RFC1, MIR4780, ELL, ALKBH2, UNG, WDR19, FKBP8, AGPAT5, SELPLG, KRCC1, SYT1, MIR4801, DHX37, PBK, KRT85, MIR4747,
SCYL2, LOC401127, LINC00939, TCF7L1, LINC00485, ARRDC5, NEDD1, MIR4324, MIR4496, PLGLB1, RGPD1, MIR124-1, MIR124-1HG, TPM4, MIR4659A, MIR4659B, ADAM28, MIR4433A, METAP2, TMPRSS12, TRMT9B, FBXO16, ZNF492, LOC374890, GDF1,
CERS1, GSTT4, LOC391322, GSTT1, PRAM1, GOLGA2P9, PTGES3, NACA, PRIM1, PGPEP1, B3GNT3, ZNF414, NACC1, TMTC3, LOC642929, LOC728034, LOC100509620, ANKRD20A2P, ANKRD20A3P, BMS1P12, LOC554249, LINC01189, AQP7P3, FAM95B1, NDUFA12,
ZSWIM4, LINC00307, CLDN8, CIB3, MIR3189, CCDC60, RIC8B, MIR5188, GDF15, VSIG10, LRRC25, RGL3, ARHGEF18, SLC7A2, ELK3, ASCL1, SOX7, RAB35, ALX1, SHB, PKN1, ANP32D, URB1, MRAP, CLDN17,
PPP1R3B, PSD3, BNIP3L, C12orf42, EPOR, SWSAP1, RAB3D, MIR4304, TMEM205, CCDC159, PLPPR2, UCA1, MIR1178, TSPAN16, CRYBB1, DEFB136, ZC3H11D, OR10P1, CRYBA4, WASHC3, LOC100507091, RBMS2, PGCKA1, ARL6IP4, OGFOD2,
ABCB9, SNRNP35, INSL3, ZNF99, PITPNM2, GNPTAB, KLB, MIR548H4, LINC00173, HSD17B6, LOC100128573, SBNO1, IER2, IGF1, CEP290, STX10, VPS37B, SAXO5, ZNF358, HIP1R, PPP2R2A, DLC1, MIR639, DNAJB1, GIPC1,
MIR1252, SNRPGP15, SUSD2, LOC100652894, ELAVL3, HNRNPM, MTMR9, GLT8D2, HCFC2, LOC100128993, MIR1827, ACTR6, MTUS1, TNKS, BLK, UBE2N, SMUG1, SPC24, TESPA1, RLIG1, DRAM1, POU6F1, SNORA80A, URB1-DT, MIR3190,
MIR3191, TBX3, OR10H1, NAP1L1, SOCS2-AS1, SOCS2, MAP1LC3B2, GSR, DAZAP2, MEIS3, NUDT4, UBXN8, CHPT1, ADAMTSL1, SMAGP, ADAMTS10, MIR1322, LOC728084, APAF1, SYCP3, RPL9, CYP4F2, WSB2, RNU6-36P, RETSAT,
CEP83, LIAS, BICDL1, UTP20, THNSL2, NT5DC3, NOP53, KRTAP13-1, SNORD23, LINC02381, PEX11G, PWP1, RUNX1, PDE1B, PLIN3, MIR3922, TECR, OR6C3, MRPL42, DHX34, HNRNPA1, CBX5, MIR3198-2, SLC25A51, DEPDC4,
GS1-24F4.2, MOB3B, BBC3, EHD2, GSTT2, PINX1, CCDC62, ATOH8, KRTAP19-6, KRTAP19-7, KRTAP6-3, KRTAP22-2, KRTAP22-1, KRTAP6-2, KRTAP6-1, TMSB10
